Organism: Homo sapiens
Source: Alliance of Genome Resources disease annotations
Evidence codes: IAGP association of genotype and phenotype

Associated genes (1):
- DEF6 (DEF6 guanine nucleotide exchange factor): implicated, IAGP

Disease: immunodeficiency 87
A primary immunodeficiency disease that is characterized by a wide phenotypic variation and severity and that has material basis in homozygous mutation in the DEF6 gene on chromosome 6p21. Affected individuals usually present in infancy or early childhood with increased susceptibility to infections, often Epstein-Barr virus, as well as with lymphadenopathy or autoimmune manifestations, predominantly hemolytic anemia.
Identifier: DOID:0061057
Synonyms: IMD87; immunodeficiency 87 and autoimmunity
Parent terms: is a autosomal recessive disease; is a T cell deficiency; is a autoimmune disease
